Organism: Caenorhabditis elegans
Source: Alliance of Genome Resources disease annotations
Evidence codes: IEA electronic annotation

Associated genes (1):
- npr-9 (Galanin-like G-protein coupled receptor npr-9): implicated via orthology, IEA based on KISS1R (Hsa)

Disease: central precocious puberty 1
A central precocious puberty that has material basis in heterozygous mutation in the KISS1R gene on chromosome 19p13.
Identifier: DOID:0112310
Synonyms: CPPB1
Parent terms: is a autosomal dominant disease; is a central precocious puberty
